# NONMMUG028935

Organism: Mus musculus
Source: miEAA, NPInter mature

microRNAs (5):
- mmu-miR-34b-5p
- mmu-miR-34c-5p
- mmu-miR-449a-5p
- mmu-miR-449b
- mmu-miR-449c-5p
